374 min post first-cleavage Ce
Caenorhabditis elegans, WormBase development annotations

The time period encompassing the 374th minute post first cleavage at 20 Centigrade with respect to Sulston's lineage tree.

Identifier: WBls:0000485
Parent terms: is a occurrent; is a C. elegans life stage occurring during bean embryo; part of bean embryo Ce

Genes expressed at this stage: WBPaper00040986 (56):
elt-1, eor-1, ceh-16, ceh-41, ttx-3, madf-10, tps-2, fkh-4, rbm-26, dsl-1, ceh-6, nhr-23, cnd-1, ceh-43, R144.3, myrf-2, swsn-7, rad-54.L2, unc-130, attf-4, nhr-69, nhr-68, pha-4, nfyb-1, die-1,
lin-26, glp-1, egl-5, pal-1, zip-8, pgp-3, sdz-28, sup-37, nhr-49, gadr-1, alr-1, lin-39, dhhc-10, elt-6, moe-3, nhr-25, cep-1, C50F7.5, saeg-2, ceh-21, C25D7.10, mnm-2, mab-5, nhr-171, tbx-8,
ama-1, cdc-5L, egl-27, F21D5.9, lsy-27, ges-1
